bradyopsia 1
Rattus norvegicus, Alliance of Genome Resources disease annotations

A braydopsia that has material basis in homozygous or compound heterozygous mutation in the RGS9 gene on chromosome 17q24.

Identifier: DOID:0070363
Synonyms: PERRS1; prolonged electroretinal response suppression 1; RGS9-RELATED CONDITION; RGS9-RELATED DISORDERS
Parent terms: is a bradyopsia
Evidence codes: IEA electronic annotation

Associated genes (1):
- Rgs9 (regulator of G-protein signaling 9): implicated via orthology, IEA based on RGS9 (Hsa)
